Organism: Homo sapiens
Source: ChEA3 tissue library, other lower GI
Content: genes co-expressed with the factor in samples of this tissue

Co-expressed genes (300):
TIGD7, ZBTB26, FAM76B, TTC14, BMI1, POLI, PAN3, FBXO11, IFT80, CGGBP1, IGIP, SFPQ, MYSM1, TAS2R20, SLC25A36, FMR1, TRAPPC6B, DCAF17, ORMDL1, CBFB, TRAPPC13, CCNJ, ZBTB33, MTX3, RNF146,
GTF2H2C_2, GOLGA8J, CCDC82, PCMTD2, ZDHHC17, RP3-468K18.6, PURB, MIS12, RANBP6, AC069282.6, UBA5, ZFP2, FAR1, MBTD1, RP11-488L18.4, FAM199X, IPO7, TRMT13, CTD-2623N2.3, ZRANB2, BBS10, ZBTB1, TIA1, EFCAB7, ZNF25,
NXT2, TRIM60P18, ZNF770, CH17-258A22.4, RCOR3, UBA3, GNPDA2, ZBTB6, PCMTD1, MARCHF5, TMEM123, SPIN3, GABPA, SRSF10, MSANTD2, SYNCRIP, CALM2P2, ZNF146, SRSF6, DDX6, FGFR1OP2, BCLAF1, GTF2A1, ALG6, MICU2,
PRPF39, ZNF117, FAM8A1, CNOT6, NFYB, SLC25A40, CTAGE7P, C2CD5, TUBE1, IMPACT, THOC1, VPS26A, LIG4, RBM45, DCUN1D4, RCHY1, CLK1, YAP1, NDFIP1, CATSPERE, CHIC1, ZNF326, MANEA, SCOC, CREBZF,
TAS2R6P, STAM2, RP11-526D8.11, GOPC, VN1R83P, RAB5A, LYSMD3, TAF5, RNF139, AC008914.1, CD46, ACTR2, CTD-2331H12.5, ELOCP19, TLCD4-RWDD3, AACSP1, TMX3, CTC-493P15.2, ZNF354C, RBAK, CYYR1, ZNF92, PCNP, AP1S2, WDR5B,
GOLT1B, SMARCAD1, PPP1CB, DPY19L2P1, ATG4C, ELMOD2, ZNF572, RAD23B, ZNF443, ERI1, TMED10, AC008746.5, GOLGA8N, RP11-724O16.1, TMEM263, RP3-382I10.7, SPCS3, WDSUB1, RB1, DDX17, FAM13B, TSLIG3B, ZFP28, ZNF107, PRPS1P2,
RFXAP, RP11-110I1.5, CBR4, CPNE3, RP11-397J20.1, DCK, LONRF1, ZXDB, FASTKD3, ARL13A, IKZF5, UFM1, RNFT1, YTHDC2, FOXD4L5, RP11-192M23.1, EPM2AIP1, GXYLT1, RP13-210D15.8, SOCS4, BCAS2, TMEM167A, TRUB1, KLHDC1, DIMT1,
POT1, ZFP69, CTD-2561J22.2, RP11-474D14.2, RP11-517P14.7, FBXO3, UHMK1, HNRNPA3, HP1BP3, ZNF655, SYPL1, CMTR2, FNBP1L, TLK1, PEX3, AGL, RBM26, CLK4, NUFIP2, QKI, PDCD6IP, SRP9, RANP4, DDX3X, CCDC117,
ABCA11P, COPS2, OSTCP1, B3GALNT1, STXBP3, CERT1, WDR35, SIRT1, SNX14, RAB14, PRKAR1A, VAMP4, SGPP1, BIVM, FCF1P2, PDIK1L, RPE, ETAA1, ZNF449, MYBL1, YIPF6, CPSF6, IMPG1, XPO1, TBC1D15,
MSL2, PAIP1P1, KLHL9, WDR26, HNRNPK, ZNF878, DMTF1, INTS2, CHORDC1, LEMD3, ERGIC2, PDE6C, ATAD1, ZNF24, PHF10, ZNF670, NOXRED1, SLC25A46, TRMT1L, TASOR, AC007000.10, AC005517.3, SLC30A9, RP4-800G7.3, ENPP5,
SRSF1, DYNC1LI2, RP11-536L3.4, RP11-611L7.2, VN1R81P, LZTFL1, DDHD2, UBE2E1, MIER1, RP11-382D8.3, SLC35A5, RWDD4, EIF4EP1, PPP4R3B, HAUS6, NUDT21, ZC3H7A, SLC35B3, DSCC1, LRRC39, PRDM10, ADAM10, ZBED8, CTA-246H3.11, RP11-562I5.1,
SMIM13, CPOX, TWF1, PABIR2, LRRC70, BNIP3P17, RP11-797H7.1, PAIP1, GPR180, ZNF204P, ZNF41, PTAR1, HNRNPU, CTD-2062F14.2, LRRC40, CDC50A, GTF2IP9, UBE2Q2, ZHX1, TAF1A, ZNF181, TIAL1, PPP2R5E, SMC6, IQCB1

Transcription factor: ZNF182 (zinc finger protein 182)
